# protein-containing complex assembly

Organism: Homo sapiens
Source: miEAA, miRPathDB GO Biological process mature

microRNAs (62):
hsa-miR-155-5p hsa-miR-206 hsa-miR-34a-3p hsa-miR-200b-3p hsa-miR-320c hsa-miR-23b-3p hsa-miR-324-3p hsa-miR-29b-3p hsa-miR-296-3p hsa-miR-30a-5p hsa-miR-1-3p hsa-miR-376c-3p hsa-miR-615-3p hsa-miR-125b-1-3p hsa-miR-103a-3p hsa-miR-200c-3p hsa-miR-744-5p hsa-miR-186-5p hsa-miR-493-3p hsa-miR-212-3p hsa-miR-214-3p hsa-miR-27a-3p hsa-miR-320b hsa-miR-30c-5p hsa-miR-582-5p
hsa-miR-652-3p hsa-miR-146a-5p hsa-miR-18a-3p hsa-miR-203a-3p hsa-miR-17-5p hsa-miR-574-3p hsa-miR-34a-5p hsa-miR-3940-5p hsa-miR-205-5p hsa-miR-16-5p hsa-miR-221-3p hsa-miR-200a-3p hsa-miR-138-5p hsa-miR-107 hsa-miR-218-5p hsa-miR-423-3p hsa-miR-429 hsa-miR-23a-3p hsa-miR-19a-3p hsa-miR-4507 hsa-miR-29a-3p hsa-miR-92a-3p hsa-miR-21-5p hsa-miR-6822-3p hsa-miR-484
hsa-miR-448 hsa-miR-222-3p hsa-miR-760 hsa-miR-1301-3p hsa-miR-100-5p hsa-miR-193b-3p hsa-miR-199a-3p hsa-miR-25-3p hsa-miR-3690 hsa-miR-185-5p hsa-miR-34c-3p hsa-let-7b-5p
